Organism: Homo sapiens
Source: DrugCentral

Targets (19):
- DRD3 (dopamine receptor D3): pKi 5.42; gpcr
- CYP1A2 (cytochrome P450 family 1 subfamily A member 2): pIC50 4.96; enzyme
- MPO (myeloperoxidase): pIC50 7.7; enzyme
- HTR1A (5-hydroxytryptamine receptor 1A): pKd 4.52; gpcr
- SLC6A4 (solute carrier family 6 member 4): inhibitor; mechanism of action; pKi 10.4; transporter
- SIGMAR1 (sigma receptor chaperone 1): pKi 5.647; membrane receptor
- KCNH2 (potassium voltage-gated channel subfamily H member 2): pKi 5.068; ion channel
- CHRM3 (cholinergic receptor muscarinic 3): pKi 7.42; gpcr
- CYP2D6 (cytochrome P450 family 2 subfamily D member 6 (gene/pseudogene)): pIC50 6; enzyme
- SLC6A2 (solute carrier family 6 member 2): pKd 7.398; transporter
- P2RX4 (purinergic receptor P2X 4): pIC50 5.33; ion channel
- GRK2 (G protein-coupled receptor kinase 2): pIC50 5.86; kinase
- ADRB1 (adrenoceptor beta 1): pKi 5; gpcr
- SLC6A3 (solute carrier family 6 member 3): pKd 6.31; transporter
- CHRM4 (cholinergic receptor muscarinic 4): pKi 7.469; gpcr
- CHRM5 (cholinergic receptor muscarinic 5): pKi 7.051; gpcr
- CHRM1 (cholinergic receptor muscarinic 1): pKi 7.456; gpcr
- CHRM2 (cholinergic receptor muscarinic 2): pKi 6.724; gpcr
- TACR1 (tachykinin receptor 1): pIC50 6.05; gpcr

Compound: paroxetine
